Organism: Homo sapiens
Source: Harmonizome dataset WikiPathways Pathways 2024
Set type: pathway
Association: protein-pathway associations from curated pathways
Measurement: association by literature curation

Genes (15):
- CYP51A1 (cytochrome P450 family 51 subfamily A member 1)
- DHCR7 (7-dehydrocholesterol reductase)
- FDFT1 (farnesyl-diphosphate farnesyltransferase 1)
- FDPS (farnesyl diphosphate synthase)
- HMGCR (3-hydroxy-3-methylglutaryl-CoA reductase)
- HMGCS1 (3-hydroxy-3-methylglutaryl-CoA synthase 1)
- IDI1 (isopentenyl-diphosphate delta isomerase 1)
- LSS (lanosterol synthase)
- MSMO1 (methylsterol monooxygenase 1)
- MVD (mevalonate diphosphate decarboxylase)
- MVK (mevalonate kinase)
- NSDHL (NAD(P) dependent 3-beta-hydroxysteroid dehydrogenase NSDHL)
- PMVK (phosphomevalonate kinase)
- SC5D (sterol-C5-desaturase)
- SQLE (squalene epoxidase)

Set: Cholesterol biosynthesis pathway
Link: https://www.wikipathways.org/pathways/WP197.html
